Organism: Rattus norvegicus
Source: NCI-Nature Pathway Interaction Database, Enrichment Map gene sets
Note: members projected from human orthologs

Genes (19):
- Smpd1 (sphingomyelin phosphodiesterase 1)
- Ikbkg (inhibitor of nuclear factor kappa B kinase regulatory subunit gamma)
- Tnfrsf10b (TNF receptor superfamily member 10b)
- Map2k4 (mitogen activated protein kinase kinase 4)
- Pik3cb (phosphatidylinositol-4,5-bisphosphate 3-kinase, catalytic subunit beta)
- Map3k1 (mitogen-activated protein kinase kinase kinase 1)
- Mapk1 (mitogen activated protein kinase 1)
- Mapk8 (mitogen-activated protein kinase 8)
- Cflar (CASP8 and FADD-like apoptosis regulator)
- Tnfsf10 (TNF superfamily member 10)
- Dap3 (death associated protein 3)
- Ripk1 (receptor interacting serine/threonine kinase 1)
- Ikbkb (inhibitor of nuclear factor kappa B kinase subunit beta)
- Casp8 (caspase 8)
- Chuk (component of inhibitor of nuclear factor kappa B kinase complex)
- Pik3r1 (phosphoinositide-3-kinase regulatory subunit 1)
- Traf2 (Tnf receptor-associated factor 2)
- Mapk3 (mitogen activated protein kinase 3)
- Fadd (Fas associated via death domain)

Pathway: TRAIL signaling pathway
